# CEBPD (CCAAT enhancer binding protein delta)

Organism: Homo sapiens
Source: ChEA3 tissue library, adipose
Content: genes co-expressed with the factor in samples of this tissue

Co-expressed genes (300):
GADD45B, HSF1, FOSL2, DUSP1, SBNO2, NFIL3, MYC, SERTAD1, JUNB, ARID5A, RHOB, BCL3, HLX, JUN, JUND, TLNRD1, MIER2, METRNL, D2HGDH, SOCS1, SELENOM, ZFP36, PLEKHF1, NDEL1, CSRNP1,
CHST7, ELL, KLHL26, C11orf96, ITPKC, RARA, NR4A1, A4GALT, NR1H2, SKIC2, GATA6, CTDP1, RBM14, SOCS3, RELB, AXIN1, PPP1R15A, MIB2, SSBP4, CACTIN, MIDN, MAFK, RAB3IL1, MEGF8, ARID5B,
SPSB1, IER2, SPATA2L, ZNF598, HEXD, WHRN, BTBD2, MAP2K3, SERTAD3, ZC3H3, TNIP2, LINGO3, CFD, C2CD4B, PHRF1, SEMA4C, KLF15, RAB11FIP3, CYBA, DPP7, UPF1, ADAMTS1, RP11-958N24.1, BRD1, NNMT,
SH3TC1, RNH1, OSBPL5, APBA3, CSNK1G2, ARFRP1, RIPOR3, MT1E, PRICKLE3, CSNK1G2P1, CAPN15, CEBPB, DENND3, ERF, FOXO3, LAMA2, GAK, KLF4, CCL2, GSDMD, EGR3, ABHD17A, E4F1, MT1M, MZT2B,
PLK3, PLSCR2, FBXW5, SLC25A25, SH2B2, CRISPLD2, IQCE, LSM10, TRMT61A, SAMD14, CH507-42P11.8, CST3, PKD1, UNC93B1, MELTF, RPS15, GTPBP6, RPS16P5, NEURL2, DOT1L, MPG, RPL18A, PPRC1, PDPN, NFKB2,
BCAR1, RPLP1, NR4A3, RALY, HGS, FOSB, PIM3, C1orf159, MIF, NOP53, SLC75A1, CITED2, SLC2A3, RPS28, SOX17, JOSD2, FBXL15, TMUB1, CTBP1, NFKBIZ, PNRC1, HSPB2-C11orf52, FAAP20, PKD1P1, LIME1,
ARHGEF4, NFKBIA, DUSP23, TRABD, TFF3, ARHGEF18, AP5B1, BAD, SLC67A1, ZBTB47, RFNG, POLD4, DVL1, TNFRSF1A, MAP1S, MTA1, PPP1R16A, TSSC4, RTEL1-TNFRSF6B, CXCL2, GLUL, TBC1D10B, RGS19, CABLES2, PLEKHM2,
OSR1, INTS1, RPL4P6, CDC42EP2, VPS51, TPT1P9, ARL4D, DHX34, BRDT, CORO1B, SGK1, CSF1, ALKBH7, UCN, SCAND1, METTL26, ELANE, MLLT1, RPL29P33, KDM4B, ANKRD45, RP11-603B24.1, ZBTB17, PLEKHG2, C12orf56,
MRTFA, RP11-384A12.1, PRKAG2, GPRC5A, MAMDC4, PPP1R37, CDC42EP4, GTF2H2C, RAI1, SCRIB, TICAM1, ZFAND3, GNA11, NOL3, POMC, FBXL12, FNBP1, RP11-5A19.5, ADAMTSL4, PIM1, NELFA, IL1R1, PIGQ, LRRC8A, AP2A2,
ADAMTS4, MBD3, ZNF787, STAB1, NEMP2, RP11-254B13.4, HOMER3, AIP, LRRN1, JDP2, NPHP4, CTB-50L17.10, IFT140, SLC25A6, PKD1P6, TRIR, MAP1LC3A, IRF2BP1, FLRT2, GHDC, TPK1, IGFBP6, PLPP2, KDM6B, SERPINF2,
ZC3H18, SEMA6B, LOC440461, TMEM259, UBXN6, SIVA1, TCF3P1, ZDHHC8, SLC39A4, NXT1, C1R, B3GNT8, HAPLN3, RP11-1212A22.1, GAS1, MED26, MAP3K4, ZNF358, CHST3, MCL1, IER5L, MT1A, BCL7C, MACROD1, MEA1,
TELO2, HSPA1A, RPP38, DYNLT4, GRAMD1A, MARCKSL1P2, ADRA2C, SPSB3, RABL6, WDR81, BAHCC1, GMEB2, SLC16A8, GSG1L, ZNF865, GFPT2, RP11-356I18.1, EIF4EBP1, WIZ, CTU1, CD200R1, RBM42, HSPB1, TRIM47, RPL18
